TBP (Homo sapiens): relations recorded in curated interaction databases

TBP interacts with AAGAB (BioGRID) [PMID 33961781]; ABCB1 (BioGRID) [PMID 23133566]; ABT1 (HPRD) [PMID 10648625]; ADAMTS6 (BIND) [PMID 15893730]; AHR (BIND/BioGRID/HPRD) [PMID 8794892, 15641800]; AK6 (HPRD) [PMID 11564863]; AKT1S1 (BIND) [PMID 16137620]; APC (BIND) [PMID 15893730]; APP (IntAct) [PMID 32814053]; AR (BioGRID) [PMID 9238003]; ATF4 (BioGRID) [PMID 9295363]; ATXN7 (BioGRID) [PMID 15932940]; BAX (BIND) [PMID 15710329, 16137620]; BBC3 (BIND) [PMID 16137620]; BCL3 (BioGRID/HPRD) [PMID 9812988]; BDP1 (BioGRID) [PMID 35271311]; BLVRB (BIND) [PMID 16137620]; BMI1 (IntAct) [PMID 20601937, 34316702]; BNIP1 (BIND) [PMID 15893730]; BRD2 (BioGRID) [PMID 17111193, 31753913, 35271311]; BRD4 (IntAct) [PMID 9349482, 22761572]; BRD8 (BIND) [PMID 15893730]; BRF1 (IntAct/BioGRID/HPRD) [PMID 7624363, 10373544, 10921893, 11809839, 16713569, 18391023 and 3 more]; BRF2 (IntAct/BioGRID/HPRD) [PMID 11564744, 17353931, 33961781]; BTAF1 (BioGRID/HPRD) [PMID 9159119, 9488487, 22939629, 35271311].
TBP interacts with BTF3 (BioGRID) [PMID 33644029]; C1QTNF2 (BIND) [PMID 15893730]; CAMK2A (BIND) [PMID 15893730]; CAND2 (HPRD) [PMID 10441524]; CBX5 (BioGRID) [PMID 11959914]; CBX8 (IntAct) [PMID 20601937]; CCNB1 (BIND) [PMID 15893730]; CCNH (IntAct) [PMID 33707221]; CCNO (BIND) [PMID 15893730]; CCNT1 (DIP) [PMID 20562857]; CD209 (BIND) [PMID 16137620]; CDC27 (BioGRID) [PMID 32076268]; CDC42EP5 (BIND) [PMID 16137620]; CDK5 (IntAct) [PMID 32814053]; CDK7 (BIND/IntAct) [PMID 15893730, 33707221]; CDK9 (DIP) [PMID 20562857]; CDX1 (IntAct) [PMID 17158164]; CFTR (IntAct) [PMID 35156780]; CIITA (BioGRID) [PMID 26871568]; CITED2 (BioGRID) [PMID 10593900]; CLPP (BioGRID) [PMID 32628020]; CNOT3 (BIND) [PMID 16137620]; COL26A1 (IntAct/BioGRID/HPRD) [PMID 16713569]; CPSF1 (BioGRID) [PMID 9311784]; CPSF2 (BioGRID) [PMID 9311784].
TBP interacts with CPSF3 (BioGRID) [PMID 9311784]; CRCP (BioGRID) [PMID 35271311]; CREBBP (BioGRID) [PMID 8995708]; CREG1 (BioGRID/HPRD) [PMID 9710587]; CREM (BioGRID/HPRD) [PMID 10409662]; CSF2 (BIND) [PMID 15893730]; CSNK2A2 (IntAct/BioGRID) [PMID 32707033]; CTBP1 (BioGRID) [PMID 11959865]; CTCFL (BioGRID) [PMID 25363021]; CUEDC1 (BioGRID) [PMID 33961781]; CUEDC2 (IntAct/BioGRID) [PMID 26186194, 28514442, 32296183, 33961781]; CXXC1 (IntAct/BioGRID/HPRD) [PMID 16713569]; CYTH2 (BIND) [PMID 16137620]; DBR1 (BioGRID) [PMID 33961781]; DCAF8L2 (BioGRID) [PMID 33961781]; DDX5 (IntAct/BioGRID) [PMID 17011493]; DHX9 (BioGRID/HPRD) [PMID 11149922]; DPP9 (BIND) [PMID 16137620]; DR1 (BIND/IntAct/BioGRID) [PMID 11461703, 18838386, 25416956, 31515488, 32296183, 35271311]; DRAP1 (BIND/BioGRID) [PMID 11461703, 15574413, 18838386, 35271311]; DUSP1 (BIND) [PMID 15893730]; DYRK1A (IntAct/BioGRID) [PMID 26496610]; E2F1 (DIP/BioGRID) [PMID 8255752, 9400991, 17111193]; EDF1 (IntAct/BioGRID/HPRD) [PMID 8164657, 10567391, 10816571, 12040021]; EGR1 (BIND) [PMID 15893730].
TBP interacts with ELAVL1 (BioGRID) [PMID 19322201]; ELF1 (IntAct/BioGRID) [PMID 35140242]; ELF2 (IntAct/BioGRID) [PMID 35140242]; ELF3 (BioGRID) [PMID 10391676]; EMILIN1 (BioGRID) [PMID 33961781]; EP300 (BIND/BioGRID) [PMID 8621548, 8995708]; ERCC1 (BIND/BioGRID) [PMID 16137620, 22323595]; ERCC2 (BIND/IntAct/DIP) [PMID 16137620, 27193682, 33707221]; ERCC3 (IntAct/DIP) [PMID 27193682, 33707221]; ERCC8 (BIND) [PMID 15893730]; ESR1 (IntAct/BioGRID/HPRD) [PMID 9259327, 11595744, 31527615]; ETS1 (BioGRID) [PMID 25363021]; ETV6 (BioGRID) [PMID 10197586]; EYA3 (BioGRID) [PMID 27432908]; FATE1 (IntAct/BioGRID/HPRD) [PMID 16713569]; FGF1 (BIND) [PMID 15893730]; FGFR4 (BIND) [PMID 15893730]; FOS (DIP/BioGRID/HPRD) [PMID 7685215, 8065335, 16055710]; FOSB (BIND) [PMID 16137620]; FOXA1 (IntAct) [PMID 19769745]; FOXA2 (IntAct) [PMID 19769745]; FOXD1 (BIND) [PMID 15893730]; FOXF2 (BioGRID/HPRD) [PMID 9722567]; FOXJ1 (BioGRID) [PMID 33961781]; FOXJ2 (IntAct/BioGRID) [PMID 25609649].
TBP interacts with FOXK2 (IntAct/BioGRID) [PMID 25609649]; FOXN1 (IntAct/BioGRID) [PMID 25609649]; FOXP1 (IntAct/BioGRID) [PMID 10197586, 25609649]; FST (BIND) [PMID 15893730]; FTL (BioGRID) [PMID 33961781]; FUT3 (BIND) [PMID 16137620]; FZR1 (BioGRID) [PMID 33306668]; GALNT10 (BIND) [PMID 15893730]; GDF15 (BIND) [PMID 16137620]; GIPC1 (BIND) [PMID 16137620]; GLI2 (BIND) [PMID 11160734]; GLRX (BIND) [PMID 15893730]; GNB2 (BioGRID) [PMID 23326349]; GNG12 (BioGRID) [PMID 23326349]; GOLGA2 (BioGRID) [PMID 25416956, 32296183]; GPI (BIND) [PMID 16137620]; GTF2A1 (BIND/IntAct/DIP/BioGRID/HPRD) [PMID 1889091, 2247058, 7724559, 7958900, 8006019, 9603936 and 12 more]; GTF2A1L (BioGRID) [PMID 12107178]; GTF2A2 (BIND/IntAct/DIP/BioGRID/HPRD) [PMID 7724559, 7958900, 8626665, 9603936, 12972251, 27193682 and 3 more]; GTF2B (BIND/IntAct/DIP/BioGRID) [PMID 1889091, 7671313, 8006019, 9054408, 9159119, 10619841 and 5 more]; GTF2E1 (IntAct/DIP/BioGRID/HPRD) [PMID 7926747, 9159119, 11113176, 25492609, 27193682, 33707221]; GTF2E2 (IntAct/DIP/BioGRID/HPRD) [PMID 9677423, 11113176, 27193682, 33707221]; GTF2F1 (IntAct/DIP/BioGRID) [PMID 7590250, 9159119, 9482861, 27193682, 33707221, 35271311]; GTF2F2 (IntAct/DIP/BioGRID/HPRD) [PMID 8577725, 27193682, 33707221]; GTF2H1 (IntAct) [PMID 33707221].
TBP interacts with GTF2H2 (IntAct/DIP) [PMID 27193682, 33707221]; GTF2H3 (IntAct/DIP) [PMID 27193682, 33707221]; GTF2H4 (IntAct/DIP/BioGRID) [PMID 9159119, 27193682, 33707221]; GTF2H5 (IntAct/DIP) [PMID 27193682, 33707221]; GTF3C2 (BioGRID/HPRD) [PMID 10373544]; GTF3C3 (BioGRID/HPRD) [PMID 10373544]; GTF3C4 (BioGRID) [PMID 10373544]; GTF3C5 (BioGRID/HPRD) [PMID 10373544]; H3-4 (BioGRID) [PMID 20850016]; H3C1 (IntAct/BioGRID) [PMID 29568061]; H3C10 (IntAct/BioGRID) [PMID 29568061]; H3C11 (IntAct/BioGRID) [PMID 29568061]; H3C12 (IntAct/BioGRID) [PMID 29568061]; H3C2 (IntAct/BioGRID) [PMID 29568061]; H3C3 (IntAct/BioGRID) [PMID 29568061]; H3C4 (IntAct/BioGRID) [PMID 29568061]; H3C6 (IntAct/BioGRID) [PMID 29568061]; H3C7 (IntAct/BioGRID) [PMID 29568061]; H3C8 (IntAct/BioGRID) [PMID 29568061]; HAP1 (IntAct/BioGRID/HPRD) [PMID 16713569]; HAVCR1 (BIND) [PMID 15893730]; HDAC1 (BioGRID) [PMID 11313951]; HDAC3 (BIND) [PMID 15893730]; HEXIM1 (DIP) [PMID 20562857]; HLA-DRA (BioGRID) [PMID 33961781].
TBP interacts with HMBOX1 (BioGRID) [PMID 32296183]; HMGB1 (IntAct/BioGRID/HPRD) [PMID 1889091, 8006019, 9880542]; HNF4A (BioGRID) [PMID 9792714]; HNRNPK (BIND/HPRD) [PMID 8628302]; HSF1 (BioGRID/HPRD) [PMID 11005381]; HTT (BIND/HPRD) [PMID 10410676, 15225551]; HUWE1 (BioGRID) [PMID 26393420]; ICAM1 (BIND) [PMID 16137620]; ICE2 (BioGRID) [PMID 21729782]; IER2 (BIND) [PMID 16137620]; IFI30 (BioGRID) [PMID 33961781]; IKZF1 (BioGRID/HPRD) [PMID 11959865]; IL11 (BIND) [PMID 16137620]; IL3 (BIND) [PMID 15893730]; IL4 (BIND) [PMID 15893730]; IL5 (BIND) [PMID 15893730]; IL9 (BIND) [PMID 15893730]; INSR (BIND) [PMID 16137620]; IRF1 (BIND) [PMID 15893730]; JUN (DIP/BioGRID/HPRD) [PMID 7685215, 7848298]; JUNB (BIND) [PMID 16137620]; JUND (BIND/HPRD) [PMID 7848298, 16137620]; JUP (BioGRID) [PMID 14517306]; KAT2B (HPRD) [PMID 11564863]; KCNJ14 (BIND) [PMID 16137620].
TBP interacts with KDM5A (BioGRID/HPRD) [PMID 7935440]; KIAA1143 (IntAct/BioGRID) [PMID 26496610]; KLF5 (BioGRID) [PMID 9089417]; KLK3 (BIND) [PMID 16137620]; KMT2A (BioGRID) [PMID 12453419]; LARP7 (DIP) [PMID 20562857]; LENG1 (BIND) [PMID 16137620]; LENG8 (BIND) [PMID 16137620]; LENG9 (BIND) [PMID 16137620]; LIG1 (BIND) [PMID 16137620]; LMNB2 (BIND) [PMID 16137620]; LRRC46 (IntAct/BioGRID) [PMID 26186194, 28514442, 33961781]; MAGEA9 (BioGRID) [PMID 33961781]; MAGEA9B (BioGRID) [PMID 33961781]; MAP3K1 (BIND) [PMID 15893730]; MAPK7 (IntAct/BioGRID) [PMID 32707033]; MAX (IntAct/BioGRID) [PMID 25609649]; MBD2 (BioGRID) [PMID 25363021]; MCM2 (BioGRID/HPRD) [PMID 12392551]; MDM2 (IntAct/BioGRID/HPRD) [PMID 9271120, 9388200]; MED1 (BioGRID) [PMID 18391015]; MED10 (IntAct) [PMID 33707221]; MED11 (IntAct) [PMID 33707221]; MED14 (IntAct) [PMID 33707221]; MED15 (IntAct) [PMID 33707221].
TBP interacts with MED16 (IntAct) [PMID 33707221]; MED17 (IntAct) [PMID 33707221]; MED18 (IntAct) [PMID 33707221]; MED19 (IntAct) [PMID 33707221]; MED20 (IntAct) [PMID 33707221]; MED21 (IntAct) [PMID 33707221]; MED22 (IntAct) [PMID 33707221]; MED23 (IntAct) [PMID 33707221]; MED24 (IntAct) [PMID 33707221]; MED25 (IntAct) [PMID 33707221]; MED26 (IntAct/BioGRID) [PMID 21729782]; MED27 (IntAct) [PMID 33707221]; MED28 (IntAct) [PMID 33707221]; MED29 (IntAct) [PMID 33707221]; MED30 (IntAct) [PMID 33707221]; MED31 (IntAct) [PMID 33707221]; MED4 (IntAct) [PMID 33707221]; MED6 (IntAct) [PMID 33707221]; MED7 (IntAct) [PMID 33707221]; MED8 (IntAct) [PMID 33707221]; MED9 (IntAct) [PMID 33707221]; MEF2A (BioGRID) [PMID 23326349]; MKX (BioGRID) [PMID 19235719]; MNAT1 (IntAct/BioGRID) [PMID 33707221, 35271311]; MSN (BioGRID) [PMID 35271311].
TBP interacts with MSX1 (BioGRID/HPRD) [PMID 8700832, 9111364, 10215616]; MSX2 (BIND) [PMID 15893730]; MUC1 (BioGRID) [PMID 15710329]; MYADM (BIND) [PMID 16137620]; MYC (BIND/BioGRID/HPRD) [PMID 8755740, 15723054]; NACA (HPRD) [PMID 8835540]; NAF1 (IntAct/BioGRID) [PMID 26496610]; NCAPH (BioGRID) [PMID 26257282]; NCOA1 (BioGRID) [PMID 8754792]; NCOA3 (HPRD) [PMID 9267036]; NCOA6 (BioGRID) [PMID 10567404]; NDUFA3 (BIND) [PMID 16137620]; NF2 (BioGRID) [PMID 26549023]; NFE2L2 (IntAct/BioGRID) [PMID 32911434]; NFKBIB (IntAct/BioGRID) [PMID 14743216, 26186194, 28514442, 33961781]; NFYB (BioGRID) [PMID 9153318]; NFYC (BioGRID) [PMID 9153318]; NPM1 (BIND) [PMID 15893730]; NPRL2 (BioGRID) [PMID 33961781]; NR2F6 (BIND) [PMID 16137620]; NR3C1 (BioGRID) [PMID 9649342]; OAZ1 (BIND) [PMID 16137620]; OIT3 (BioGRID) [PMID 33961781]; P4HA2 (BIND) [PMID 15893730]; PARP1 (BioGRID) [PMID 35013556].
TBP interacts with PAX3 (BioGRID) [PMID 10359315]; PAX5 (BIND/BioGRID/HPRD) [PMID 10197586, 25609649]; PAX6 (BioGRID/HPRD) [PMID 10359315]; PCDHGA7 (BIND) [PMID 15893730]; PCGF2 (IntAct) [PMID 20601937]; PDLIM4 (BIND) [PMID 15893730]; PGR (IntAct/DIP) [PMID 24909783]; PIAS1 (HPRD) [PMID 16522640]; PIAS3 (HPRD) [PMID 16522640]; PIN1 (BIND) [PMID 16137620]; PNKP (BIND) [PMID 16137620]; POLQ (HPRD) [PMID 16169070]; POLR1C (BioGRID) [PMID 35271311]; POLR1G (BioGRID) [PMID 15226435]; POLR2A (IntAct/DIP/BioGRID) [PMID 9002523, 9159119, 9311784, 20562857, 27193682, 33707221 and 1 more]; POLR2B (IntAct/DIP/BioGRID) [PMID 27193682, 33707221, 35271311]; POLR2C (IntAct/DIP) [PMID 27193682, 33707221]; POLR2D (IntAct/DIP/BioGRID) [PMID 27193682, 33707221, 35271311]; POLR2E (IntAct/DIP/BioGRID) [PMID 27193682, 33707221, 35271311]; POLR2F (IntAct/DIP) [PMID 27193682, 33707221]; POLR2G (IntAct/DIP) [PMID 27193682, 33707221]; POLR2H (IntAct/DIP) [PMID 27193682, 33707221]; POLR2I (IntAct/DIP) [PMID 27193682, 33707221]; POLR2J (IntAct/DIP) [PMID 27193682, 33707221]; POLR2K (IntAct/DIP/BioGRID) [PMID 27193682, 33707221, 35271311].
TBP interacts with POLR2L (IntAct/DIP/BioGRID) [PMID 27193682, 33707221, 35271311]; POLR3A (BioGRID) [PMID 35271311]; POLR3B (BioGRID) [PMID 35271311]; POLR3C (BioGRID) [PMID 9171375, 35271311]; POLR3D (BioGRID) [PMID 35271311]; POLR3F (BioGRID) [PMID 9171375, 35271311]; POLR3G (BioGRID) [PMID 35271311]; POLR3H (BioGRID) [PMID 35271311]; POU2F1 (DIP/BioGRID/HPRD) [PMID 8202368]; POU2F2 (DIP/BioGRID/HPRD) [PMID 8202368]; POU3F2 (BIND/IntAct/BioGRID/HPRD) [PMID 11029584]; POU4F3 (BIND) [PMID 15893730]; PPM1M (BioGRID) [PMID 33961781]; PRKN (BioGRID) [PMID 35256949]; PSMC2 (BioGRID/HPRD) [PMID 11118327]; PSMC4 (BIND) [PMID 16137620]; PSME3 (BioGRID) [PMID 32296183, 33961781, 35271311]; PSME3IP1 (BioGRID) [PMID 35271311]; PYHIN1 (IntAct/BioGRID) [PMID 25665578]; QPCTL (BIND) [PMID 16137620]; RAD50 (BIND) [PMID 15893730]; RAMP3 (BioGRID) [PMID 33961781]; RB1 (BIND/BioGRID/HPRD) [PMID 9242374, 11094070]; RBPJ (IntAct/BioGRID) [PMID 25609649]; RECQL4 (BioGRID) [PMID 29229926].
TBP interacts with REL (BioGRID/HPRD) [PMID 8413269]; RELA (BioGRID/HPRD) [PMID 7706261, 9584164, 10839990]; REST (BioGRID) [PMID 15197246]; RHOBTB3 (BIND) [PMID 15893730]; RING1 (IntAct) [PMID 20601937]; RNF168 (IntAct/BioGRID) [PMID 26496610]; RNF4 (BioGRID/HPRD) [PMID 9710597, 11696545]; RPL13 (BioGRID) [PMID 33961781]; RPL3 (BioGRID) [PMID 33961781]; RPS9 (BIND) [PMID 16137620]; RRN3 (BioGRID/HPRD) [PMID 11250903, 17318177]; RUVBL1 (BioGRID/HPRD) [PMID 9843967]; RUVBL2 (BioGRID) [PMID 11080158]; RXRA (BioGRID/HPRD) [PMID 7667283]; SARS2 (BIND) [PMID 16137620]; SERPINB5 (BioGRID) [PMID 16049007]; SET (IntAct) [PMID 17318177]; SETD7 (BioGRID) [PMID 15099517]; SIGLEC12 (BIND) [PMID 16137620]; SIN3A (BioGRID) [PMID 12453419]; SLC22A4 (BIND) [PMID 15893730]; SLC22A5 (BIND) [PMID 15893730]; SMARCA2 (BioGRID) [PMID 12453419]; SNAPC1 (DIP/BioGRID/HPRD) [PMID 8524284]; SNAPC2 (DIP/BioGRID/HPRD) [PMID 8524284, 8633057].
TBP interacts with SNAPC4 (BioGRID/HPRD) [PMID 12621023]; SNRPA (BIND) [PMID 16137620]; SNRPD2 (BIND) [PMID 16137620]; SP1 (BioGRID/HPRD) [PMID 12753906, 25363021]; SPATA25 (BioGRID) [PMID 33961781]; SPI1 (DIP/BioGRID/HPRD) [PMID 8434021, 11593411]; SPIB (BioGRID/HPRD) [PMID 10196196]; SPTBN4 (BIND) [PMID 16137620]; SSX2IP (BioGRID) [PMID 25416956]; SUB1 (HPRD) [PMID 9482861]; SUPT3H (HPRD) [PMID 11564863]; SUPT7L (BioGRID) [PMID 35271311]; TADA1 (BioGRID) [PMID 35271311]; TADA3 (BioGRID) [PMID 35271311]; TAF1 (IntAct/DIP/BioGRID/HPRD) [PMID 7597030, 7680771, 7958900, 8858156, 8995708, 9045704 and 17 more]; TAF10 (IntAct/DIP/BioGRID/HPRD) [PMID 7680771, 7744009, 7923369, 9153318, 9603525, 9674425 and 10 more]; TAF11 (IntAct/DIP/BioGRID) [PMID 7729427, 8670810, 9153318, 9603525, 10591645, 17375202 and 4 more]; TAF12 (IntAct/DIP/BioGRID/HPRD) [PMID 7729427, 8663456, 9603525, 9674425, 11438666, 11564863 and 6 more]; TAF13 (DIP/BioGRID/HPRD) [PMID 7729427, 11438666, 19240132, 22939629, 23292512, 29111974]; TAF15 (IntAct/BioGRID) [PMID 17158164, 36261009]; TAF1A (BIND/IntAct/BioGRID/HPRD) [PMID 7801123, 15315821, 17318177, 26496610, 33961781, 35271311]; TAF1B (BIND/IntAct/BioGRID/HPRD) [PMID 7801123, 17318177, 26496610, 35271311]; TAF1C (BIND/IntAct/DIP/BioGRID/HPRD) [PMID 7801123, 7801130, 17268553, 17318177, 26496610]; TAF1D (IntAct/BioGRID/HPRD) [PMID 17318177, 19615732, 26496610, 33961781]; TAF1L (IntAct/BioGRID/HPRD) [PMID 12217962, 35271311].
TBP interacts with TAF2 (BIND/IntAct/BioGRID/HPRD) [PMID 7680771, 7801123, 10373431, 11564863, 17967894, 19240132]; TAF3 (DIP/BioGRID/HPRD) [PMID 11438666, 19240132, 21884934, 23292512, 35271311]; TAF4 (IntAct/DIP/BioGRID/HPRD) [PMID 8858156, 9153318, 9311784, 9603525, 9674425, 10373431 and 8 more]; TAF4B (BioGRID) [PMID 8858156, 35271311]; TAF5 (IntAct/DIP/BioGRID/HPRD) [PMID 7680771, 7744009, 8858156, 9045704, 9153318, 9311784 and 13 more]; TAF5L (BioGRID) [PMID 35271311]; TAF6 (IntAct/DIP/BioGRID/HPRD) [PMID 7680771, 8858156, 9153318, 9311784, 9603525, 9674425 and 11 more]; TAF7 (BIND/IntAct/DIP/BioGRID/HPRD) [PMID 9153318, 9311784, 9603525, 11438666, 11564863, 12665565 and 8 more]; TAF7L (BioGRID/HPRD) [PMID 12665565, 33961781]; TAF8 (DIP/BioGRID) [PMID 14580349, 17375202, 17967894, 23292512, 23326349, 33961781]; TAF9 (IntAct/BioGRID/HPRD) [PMID 9153318, 9674425, 11564863, 17967894, 19240132, 22939629 and 1 more]; TAF9B (BioGRID) [PMID 15899866, 35271311]; TARDBP (BioGRID) [PMID 35271311]; TBC1D17 (BIND) [PMID 16137620]; TBPL1 (BioGRID) [PMID 17643375]; TBXA2R (BIND) [PMID 16137620]; TCEA1 (IntAct/DIP/BioGRID) [PMID 9305922, 10454562, 20562857, 27193682]; TCF12 (BioGRID) [PMID 15333839]; TCF7 (BIND) [PMID 15893730]; TCF7L2 (IntAct/BioGRID) [PMID 30833792]; TEAD1 (IntAct/HPRD) [PMID 8423815]; TFPT (BIND) [PMID 16137620]; TGFB1 (BIND) [PMID 16137620]; TLK2 (IntAct) [PMID 33323470]; TMED7 (IntAct) [PMID 17158164].
TBP interacts with TP53 (IntAct/BioGRID/HPRD) [PMID 1465435, 7799929, 8083962, 8395834, 8405994, 8497252 and 5 more]; TRAM2 (HPRD) [PMID 14612417]; TRIM33 (BioGRID) [PMID 36261009]; TRIP4 (HPRD) [PMID 10454579]; TRRAP (HPRD) [PMID 11564863]; TSEN34 (BIND) [PMID 16137620]; TTYH1 (BIND) [PMID 16137620]; U2AF2 (DIP) [PMID 20562857]; UBE2I (BioGRID) [PMID 15637059]; UBTF (BioGRID/HPRD) [PMID 8552083, 17318177]; USP10 (BioGRID) [PMID 26393420]; USP11 (IntAct) [PMID 20601937]; USP7 (IntAct) [PMID 20601937]; VASP (BioGRID) [PMID 33961781]; WDR5 (BioGRID) [PMID 23508102, 32076268]; WDR62 (IntAct/BioGRID) [PMID 16169070]; XAB2 (BIND) [PMID 16137620]; YEATS2 (BioGRID) [PMID 18838386]; YWHAE (IntAct/HPRD) [PMID 10449590]; ZNF302 (BIND) [PMID 16137620]; ZNF366 (BIND) [PMID 15893730]; ZNF521 (BioGRID) [PMID 10197586]; ZNF610 (BIND) [PMID 16137620]; ZNF613 (BIND) [PMID 16137620]; ZNF76 (BioGRID/HPRD) [PMID 15280358, 16337145, 16522640].
TBP interacts with ZNF880 (BIND) [PMID 16137620]; ZNRD2 (BioGRID) [PMID 33961781].
TBP is affected by zinc(2+) (IntAct) [PMID 10619841, 14681455].
TBP is in a complex with ACTB (CORUM) [PMID 15502823]; BDP1 (IntAct/CORUM) [PMID 11121026, 12381659, 12711686, 14681455, 26638071, 28743884]; BRCA1 (CORUM) [PMID 9159119]; BRF1 (IntAct/CORUM) [PMID 11121026, 12381659, 12711686, 14681455]; BRF2 (IntAct) [PMID 12381659, 14681455, 26638071, 28743884]; CCNC (CORUM) [PMID 9710619]; CDK8 (CORUM) [PMID 9710619]; CHD3 (CORUM) [PMID 12453419]; CPSF2 (CORUM) [PMID 12453419]; DDX20 (CORUM) [PMID 11149922]; DHX9 (CORUM) [PMID 11149922]; DRAP1 (CORUM) [PMID 9710619]; EFTUD2 (CORUM) [PMID 12453419]; ERCC2 (CORUM) [PMID 9159119, 9305922]; ERCC3 (CORUM) [PMID 9159119, 9305922]; GEMIN2 (CORUM) [PMID 11149922]; GEMIN4 (CORUM) [PMID 11149922]; GTF2A1 (CORUM) [PMID 2247058]; GTF2A2 (CORUM) [PMID 2247058]; GTF2B (IntAct/CORUM) [PMID 2247058, 9159119, 9305922, 9710619, 10619841, 11149922 and 1 more]; GTF2E1 (CORUM) [PMID 9159119, 9305922, 9710619]; GTF2E2 (CORUM) [PMID 9159119, 9305922]; GTF2F1 (CORUM) [PMID 9159119, 9305922, 9710619]; GTF2F2 (CORUM) [PMID 9159119, 9305922]; GTF2H1 (CORUM) [PMID 9159119, 9305922, 9710619].
TBP is in a complex with GTF2H2 (CORUM) [PMID 9159119, 9305922]; GTF2H3 (CORUM) [PMID 9159119, 9305922]; GTF2H4 (CORUM) [PMID 9159119, 9305922]; GTF3A (CORUM) [PMID 12711686]; GTF3C1 (CORUM) [PMID 12711686]; GTF3C2 (CORUM) [PMID 12711686]; GTF3C3 (CORUM) [PMID 12711686]; GTF3C4 (CORUM) [PMID 12711686]; GTF3C5 (CORUM) [PMID 12711686]; HDAC1 (CORUM) [PMID 12453419]; HDAC2 (CORUM) [PMID 12453419]; KDM1A (CORUM) [PMID 12453419]; KMT2A (CORUM) [PMID 12453419]; MBD3 (CORUM) [PMID 12453419]; MED21 (CORUM) [PMID 9159119, 9710619]; MTA2 (CORUM) [PMID 12453419]; PCSK4 (CORUM) [PMID 9710619]; POLR2A (CORUM) [PMID 9159119, 9305922, 9710619, 11149922, 15502823]; POLR2B (CORUM) [PMID 9159119, 9305922]; POLR2C (CORUM) [PMID 9159119, 9305922]; POLR2D (CORUM) [PMID 9159119, 9305922]; POLR2E (CORUM) [PMID 9159119, 9305922]; POLR2F (CORUM) [PMID 9159119, 9305922]; POLR2G (CORUM) [PMID 9159119, 9305922]; POLR2H (CORUM) [PMID 9159119, 9305922].
TBP is in a complex with POLR2I (CORUM) [PMID 9159119, 9305922]; POLR2J (CORUM) [PMID 9159119, 9305922]; POLR2K (CORUM) [PMID 9159119, 9305922]; POLR2L (CORUM) [PMID 9159119, 9305922]; RAN (CORUM) [PMID 12453419]; RBBP4 (CORUM) [PMID 12453419]; RBBP5 (CORUM) [PMID 12453419]; RBBP7 (CORUM) [PMID 12453419]; SAP18 (CORUM) [PMID 12453419]; SAP30 (CORUM) [PMID 12453419]; SIN3A (CORUM) [PMID 12453419]; SMARCA2 (CORUM) [PMID 9710619, 12453419]; SMARCA5 (CORUM) [PMID 12453419]; SMARCB1 (CORUM) [PMID 9710619, 12453419]; SMARCC1 (CORUM) [PMID 9710619, 12453419]; SMARCC2 (CORUM) [PMID 9710619, 12453419]; SMARCD1 (CORUM) [PMID 9710619]; SNRPB (CORUM) [PMID 11149922]; SNRPB2 (CORUM) [PMID 11149922]; SNRPN (CORUM) [PMID 11149922]; SPI1 (CORUM) [PMID 14647463]; SYMPK (CORUM) [PMID 12453419]; TAF1 (IntAct/CORUM) [PMID 2247058, 7729427, 8663456, 8858156, 8890175, 9045704 and 16 more]; TAF10 (IntAct/CORUM) [PMID 2247058, 7729427, 8663456, 8858156, 8890175, 9603525 and 13 more]; TAF11 (IntAct/CORUM) [PMID 2247058, 7729427, 8663456, 8858156, 8890175, 9045704 and 15 more].
TBP is in a complex with TAF12 (IntAct/CORUM) [PMID 2247058, 7729427, 8663456, 8858156, 8890175, 9045704 and 15 more]; TAF13 (IntAct/CORUM) [PMID 2247058, 7729427, 8858156, 8890175, 9603525, 9695952 and 11 more]; TAF15 (CORUM) [PMID 8890175]; TAF1A (IntAct/CORUM) [PMID 7801123, 14681455, 15970593, 17318177, 30693017, 31939151]; TAF1B (IntAct/CORUM) [PMID 7801123, 14681455, 15970593, 17318177, 30693017, 31939151]; TAF1C (IntAct/CORUM) [PMID 7801123, 14681455, 15970593, 17318177, 30693017, 31939151]; TAF1D (IntAct) [PMID 14681455, 15970593, 17318177, 30693017, 31939151]; TAF2 (IntAct/CORUM) [PMID 2247058, 9695952, 9836642, 10591645, 12237304, 14681455 and 8 more]; TAF3 (IntAct/CORUM) [PMID 2247058, 9695952, 12237304, 14681455, 16531235, 19308322 and 5 more]; TAF4 (IntAct/CORUM) [PMID 2247058, 7729427, 8663456, 8858156, 8890175, 9603525 and 14 more]; TAF4B (IntAct/CORUM) [PMID 8858156, 9695952, 12237304, 14681455, 16531235, 19308322 and 5 more]; TAF5 (IntAct/CORUM) [PMID 2247058, 7729427, 8663456, 8858156, 8890175, 9045704 and 15 more]; TAF6 (IntAct/CORUM) [PMID 2247058, 7729427, 8663456, 8858156, 8890175, 9045704 and 16 more]; TAF7 (IntAct/CORUM) [PMID 2247058, 7729427, 8663456, 8858156, 8890175, 9603525 and 12 more]; TAF8 (IntAct) [PMID 9695952, 12237304, 14681455, 16531235, 19308322, 23292512 and 4 more]; TAF9 (IntAct/CORUM) [PMID 2247058, 7729427, 8663456, 8858156, 8890175, 9045704 and 16 more]; TAF9B (CORUM) [PMID 15899866]; WDR5 (CORUM) [PMID 12453419].